Organism: Homo sapiens
Source: HumanCyc, ConsensusPathDB

Genes (2):
- CHDH (choline dehydrogenase)
- ALDH7A1 (aldehyde dehydrogenase 7 family member A1)

Pathway: choline degradation
